Disease: Treacher Collins syndrome 1
Species: Homo sapiens
Database: GenCC gene-disease validity submissions
Identifier: MONDO:0007944

Genes (1):
- TCOF1 (treacle ribosome biogenesis factor 1): strong (autosomal dominant, Labcorp Genetics (formerly Invitae)) PMID:8894686 PMID:22317976; strong (autosomal dominant, PanelApp Australia) PMID:12444270 PMID:15150774; definitive (autosomal dominant, G2P) PMID:8563749 PMID:9096354
